17086209-Table1a
Homo sapiens, Harmonizome dataset GeneSigDB Published Gene Signatures

Study: PMID:17086209
Link: http://genesigdb.org/genesigdb/signaturedetail.jsp?signatureId=17086209-Table1a
Set type: PubMedID
Association: gene-PubMedID associations by PubMedID of publication reporting gene signature
Measurement: association by data aggregation

Genes (13):
MARCKS, CTNND1, MAP1S, ZNF703, TGFBR2, HOXA3, CRYBB2, SHROOM3, LRRC37B, TRIM24, FXR1, PCGF6, RASAL2
